Compound: DPCPX
Species: Homo sapiens
Database: DSigDB
Evidence: ChEMBL activity

Targets (1):
- CYP1A2 (cytochrome P450 family 1 subfamily A member 2): AC50 251.19 nM
